Compound: WAY-274482
Species: Homo sapiens
Database: Probes & Drugs

Targets (6):
- PKM (pyruvate kinase M1/2): biochemical pActivity 5.6
- RXFP1 (relaxin family peptide receptor 1): biochemical pActivity 4.4
- KDM4E (lysine demethylase 4E): biochemical pActivity 4.65
- MAPT (microtubule associated protein tau): biochemical pActivity 5.3
- RORC (RAR related orphan receptor C): biochemical pActivity 5.0
- IMPA1 (inositol monophosphatase 1): biochemical pActivity 4.55
